# AMYLOCAINE

Organism: Homo sapiens
Source: Probes & Drugs

Targets (10):
- SCN8A (sodium voltage-gated channel alpha subunit 8): blocker
- SCN11A (sodium voltage-gated channel alpha subunit 11): blocker
- SCN4A (sodium voltage-gated channel alpha subunit 4): blocker
- SCN10A (sodium voltage-gated channel alpha subunit 10): blocker
- SCN3A (sodium voltage-gated channel alpha subunit 3): blocker
- SCN2A (sodium voltage-gated channel alpha subunit 2): blocker
- SCN5A (sodium voltage-gated channel alpha subunit 5): blocker
- SCN1A (sodium voltage-gated channel alpha subunit 1): blocker
- SCN9A (sodium voltage-gated channel alpha subunit 9): blocker
- SCN7A (sodium voltage-gated channel alpha subunit 7): blocker
